Organism: Danio rerio
Source: FishEnrichr library GO Biological Process 2018
Set type: genes annotated to a Gene Ontology biological process

Genes (13):
auts2a, dkk1b, emx3, fezf2, fzd8a, lef1, neurog1, nr4a2a, nr4a2b, otpa, otpb, prox1a, wnt8b

Gene list: forebrain neuron differentiation (GO:0021879)
